Organism: Homo sapiens
Source: ChEA3 tissue library, other lower GI
Content: genes co-expressed with the factor in samples of this tissue

Co-expressed genes (300):
QTMAN, SLC25A17, ZNF766, RNF170, OSTCP6, RP5-966M1.4, TTLL7, CNTLN, GCNT7, ZNF772, CGAS, PPHLN1, CTD-2535L24.2, RPL31P2, NDUFAF4P1, RP11-216M21.8, MLH3, RP11-72I18.1, LACRT, CH17-39B16.5, RPL7P61, ZNF708, CTD-2571E19.3, OR7E62P, RP11-322E11.1,
FZD3, NUDT6, SUMO2P20, PPIL4, GMPS, NEMP2, ZNF37A, ANP32BP3, UNC93B3, KRR1, RCN1P1, GCFC2, ZNF652P1, VPS50, RAD51B, RPL36AP53, WDFY2, LDAH, VIRMA, CHMP4BP1, DCAF10, PDS5B, ZSCAN12, NUP43, ZNF506,
SKA2, RP11-49K24.5, APLF, STK3, CDC27, AFG2A, EFCAB6, PCDHB13, RPL7L1P9, CNBD2, CASP2, RUNX1T1, CCDC7, B3GALNT2, RO60, FANCM, DSTYK, TAS2R31, ZNF667, POFUT3, ATRX, MAK, KCNAB1, CSMD1, PHF14,
ZNF284, PHIP, CCP110, ZMYM1, CCDC138, ZDHHC15, RPS4XP5, RFC5, ZNF451, PRORP, CEP83, SYN3, MEIS1, USP46, BLZF1, GS1-124K5.2, NIP7P3, NHLH2, ZNF426, LRRC58, ZNF14, ZNF230, EIF4E, ZNF616, PAPOLG,
ZNF487, CEP78, PYGO1, CFL1P1, PARP11, CPSF2, PMS2, TMED10P2, TMEM114, EBPL, PRDM5, DHX36, HSF2, SPATA6, UGGT2, ZNF132, POLE2, ZNF280C, RP11-124L9.2, AFF3, WDR41, PCDHA4, CEP97, OPRM1, CNOT4,
WFDC11, PPP2R3A, NLGN1, ARHGAP28, KATNAL1, CACNB4, ZNF529, AL354828.1, MPHOSPH9, TERF2, PCNX4, ASB4, ICE2, TRIM4, VSNL1, DELEC1, NLN, KIAA0825, ZNF155, ZMYM4, UEVLD, ZNF114, AP005901.1, SRGAP2C, DYNC2H1,
HEATR6, HOXA5, CHEK1, DTWD1, ZNF510, RASSF9, KRABD5, TAF2, VMA21, BTBD7, HSD17B7, TAF1B, WDCP, ZNF195, BEND6, ABI2, PHF20L1, ANXA2P3, PHOSPHO2, NBPF2P, ZNF85, ALG8, ZMYM6, TAS2R14, ECD,
S1PR3, MAPK1IP1L, SLF1, PIAS1, MED15P9, MRPL42, AR, ELAVL2, POGLUT1, CEP57L1, TEX35, ZBTB37, HOOK3, GPX8, FGF1, ZNF641, RGR, KIF2A, S100PBP, CFAP69, HLCS, DNM1L, TBC1D32, SCAI, SPATA7,
LECT2, ST8SIA1, ZNF519, PIAS2, NAA15, POMK, CEP43, ZNF624, OR11A1, TM2D3, BRD10, ATP8A2, MICU3, RP11-15J10.8, RP11-382A20.3, TRIM13, OSBPL1A, CPN2, ZNF568, ZNF286A, COA1, CPEB1, BTF3L4, TRPS1, PURA,
ATXN1, U2SURP, KIAA1586, ZNF236, MAN1A2, CEP295, ZKSCAN3, MED17, NAA25, ZSCAN23, ZNF626, PPP2R5E, C7orf25, ZNF254, NKIRAS1, HTRA4, ZNF397, BBX, TTC39C, LHFPL5, TMC2, ZNF562, REST, ZNF836, ZNF37BP,
HACE1, BOLA2P2, EPHA6, AL596220.1, TEX10, AP000866.1, RP11-749H20.3, RGS22, GXYLT2, ZGRF1, PCGF6, ZNF674, TAS2R64P, ERGIC2, TXNRD3, SMN2, BPTF, TRIM33, CSTF3, NEIL3, SLC30A6, ZNF782, MBD5, MED1, WHAMMP2,
MYO16, DDX50P1, LNPK, DUSP11, ZNF480, NDUFAF6, GULP1, TECRL, GPR135, NRG4, RP11-213G2.3, XKR6, THOC2, KCNV1, SOX5, C3orf49, PRIM1, PHF6, ZNF239, EMSY, GGNBP1, CRLF3, RP11-648O15.1, ZNF610, LIN54

Transcription factor: ZKSCAN5 (zinc finger with KRAB and SCAN domains 5)
